hyaline
Homo sapiens, Harmonizome dataset GeneRIF Biological Term Annotations

Set type: biological term
Association: gene-biological term associations from literature-supported statements describing functions of genes
Measurement: association by literature curation

Genes (11):
DMBT1, TGFB1, NFKB1, BARX1, MS4A1, HSPG2, ANTXR2, SQSTM1, MKI67, SOD1, AR
